Organism: Homo sapiens
Source: Harmonizome dataset Pathway Commons Protein-Protein Interactions
Set type: interacting protein
Association: protein-protein associations from low-throughput or high-throughput protein-protein interaction data
Measurement: association by data aggregation

Genes (238):
AARS1, ABAT, ABCF1, ACAA1, ACAD9, ACLY, ACO2, ACTB, ACTC1, ACTN1, ACTN4, AHNAK, ALDOA, ALDOC, ANP32A, ANP32B, ANXA2, AP3D1, APEX1, APP, ARF1, ARHGAP1, ARPC4, ASNS, ATIC,
ATP2A2, ATP5F1B, BZW1, CAD, CAND1, CCT7, CDC73, CDK2, CDK5, CFL1, CLIC1, CLTC, CLTCL1, CNDP2, COPA, COPG1, CS, CSE1L, CTSD, CTTN, CUL3, DAGLB, DCPH1, DDX3X, DHX29,
DHX9, DNM1L, DSP, DTD1, DYNC1H1, ECPAS, EEF1A1, EEF1A2, EEF1G, EEF2, EIF4A1, EIF4G3, ENO1, EP300, ESYT1, ETFA, EZR, FASN, FERMT2, FIS1, FKBP1A, FLNA, FLNB, G6PD, GANAB,
GAPDH, GARS1, GOT1, GPI, GSN, GTF3C4, HADHA, HADHB, HDHD5, HEBP2, HNF4A, HNRNPA2B1, HNRNPK, HSP90AA1, HSP90AB1, HSP90B1, HSPA1B, HSPA5, HSPA8, HSPA9, HSPB1, HSPD1, HSPE1, HSPH1, HUWE1,
HYOU1, IDH1, IDH2, INPP4B, IPO7, IQGAP1, JUP, KPNB1, KRT10, KRT18, KRT19, KRT77, KRT8, KYNU, LDHA, MARK2, MCM5, MDH2, MED14, MOGS, MTHFD1, MYH10, MYH9, NACA, NEDD8,
NHERF1, NIF3L1, NME1, NME2, NPEPPS, NPM1, NSDHL, NUMA1, OPA1, OTUB1, OXSR1, P4HB, PABPC1, PCBP1, PDIA3, PDIA4, PFKL, PFKP, PFN1, PGK1, PGM2, PHGDH, PKLR, PKM, PLCB3,
PPP2R2D, PRDX1, PRDX2, PRDX3, PRDX6, PRKAR2A, PRKDC, PRPF8, PRXL2A, PSMA5, PSMA7, PSMB2, PSMC1, PSMC6, PSMD2, PSMD6, PUS1, PYGB, RAB10, RAB1A, RAB7A, RACK1, RAN, RAP2C, RPL18,
RPL31, RPLP0, RPS10, RPS11, RPS14, RPS16, RPS19, RPS2, RPS24, RPS25, RPS7, RTCB, RUVBL1, SARS1, SEC22B, SEC23A, SF3B1, SHMT2, SIN3A, SLC3A2, SMAD3, SPTAN1, SSBP1, SUMO1, SYNCRIP,
SYNE1, TAGLN2, TIMM44, TKT, TMED10, TMX1, TNPO2, TPI1, TPM1, TRAP1, TRIM25, TRIM28, TUBA1A, TUBA1B, TUBA1C, TUBA3C, TUBB, TUBB1, TUBB2A, TUBB3, TUBB4B, TXN, UBC, UBE2L3, UGDH,
VCL, VCP, VPS45, WDR1, XPO5, XRCC5, XRCC6, YBX1, YBX3, YWHAB, YWHAE, YWHAZ, ZNFX1

Gene set: PCK2
phosphoenolpyruvate carboxykinase 2 (mitochondrial). This gene encodes a mitochondrial enzyme that catalyzes the conversion of oxaloacetate to phosphoenolpyruvate in the presence of guanosine triphosphate (GTP). A cytosolic form of this protein is encoded by a different gene and is the key enzyme of gluconeogenesis in the liver. Alternatively spliced transcript variants have been described. [provided by RefSeq, Apr 2014] (NCBI Entrez Gene Database, 5106)
Link: http://www.ncbi.nlm.nih.gov/gene/5106
